Organism: Saccharomyces cerevisiae S288C
Source: Saccharomyces Genome Database phenotype annotations (part 3 of 8)

Genes whose perturbation gives this phenotype, continued:
- GIP4: null, systematic mutation set PMID:21341307
- GIR2: null, classical genetics PMID:23899355
- GIS1: overexpression, large-scale survey PMID:21341307
- GIS2: overexpression, large-scale survey PMID:21341307
- GIS3: overexpression, large-scale survey PMID:21341307
- GIS4: overexpression, large-scale survey PMID:21341307
- GIT1: overexpression, large-scale survey PMID:21341307
- GLN3: overexpression, large-scale survey PMID:21341307; null, systematic mutation set PMID:23021432; overexpression, classical genetics, "genetic tug-of-war" method to identify dosage-sensitive genes by measuring the copy number limit fo PMID:23275495; 1 more
- GLN4: overexpression, large-scale survey PMID:21341307
- GLO3 (ADP-ribosylation factor GTPase-activating protein): null, classical genetics, permissive temperature (30°C), doubling time increased from 1.8 to 2.4 hrs PMID:9927415; null, systematic mutation set PMID:23021432; null, systematic mutation set PMID:24151994
- GLY1: overexpression, large-scale survey PMID:21341307; null, systematic mutation set PMID:21341307; null, systematic mutation set PMID:23021432; 1 more
- GMC1: overexpression, large-scale survey PMID:21341307
- GMH1: overexpression, large-scale survey PMID:21341307
- GND1: null, systematic mutation set PMID:21341307; null, systematic mutation set PMID:23021432
- GNP1: overexpression, large-scale survey PMID:21341307
- GNT1: overexpression, large-scale survey PMID:21341307
- GON7: null, systematic mutation set PMID:24151994
- GOS1: overexpression, large-scale survey PMID:21341307
- GPA2: null, competitive growth PMID:21191185; overexpression, large-scale survey PMID:21341307
- GPD1: null, systematic mutation set PMID:23021432
- GPI10: overexpression, large-scale survey PMID:21341307
- GPI12: overexpression, large-scale survey PMID:21341307
- GPI17 (GPI-anchor transamidase GPI17): overexpression, large-scale survey PMID:21341307
- GPI18: overexpression, large-scale survey PMID:21341307
- GPI19 (phosphatidylinositol N-acetylglucosaminyltransferase GPI19): overexpression, large-scale survey PMID:21341307
- GPI2: overexpression, large-scale survey PMID:21341307
- GPI8: overexpression, large-scale survey PMID:21341307
- GPM1: reduction of function, classical genetics PMID:1386023
- GPM2: null, systematic mutation set PMID:23021432
- GPN2: overexpression, large-scale survey PMID:21341307; overexpression, classical genetics, similar results with E112A PMID:23324351
- GPN3: overexpression, large-scale survey PMID:21341307; overexpression, classical genetics, similar results with E110A PMID:23324351
- GPX1: null, classical genetics, low glucose (0.1%) medium containing 2 mM H2O2 PMID:20002498
- GPX2: null, systematic mutation set PMID:24151994
- GRE3: null, systematic mutation set PMID:24151994
- GRR1: null, systematic mutation set PMID:24151994
- GRS1: overexpression, large-scale survey PMID:21341307; null, systematic mutation set PMID:24151994
- GRX1: null, systematic mutation set PMID:21341307
- GRX3: overexpression, large-scale survey PMID:21341307
- GRX4: overexpression, large-scale survey PMID:21341307
- GRX5: null, systematic mutation set PMID:23021432
- GSC2: overexpression, classical genetics, "genetic tug-of-war" method to identify dosage-sensitive genes by measuring the copy number limit fo PMID:23275495
- GSP1: overexpression, classical genetics, "genetic tug-of-war" method to identify dosage-sensitive genes by measuring the copy number limit fo PMID:23275495
- GSY1: overexpression, large-scale survey PMID:21341307
- GTA1: overexpression, large-scale survey PMID:21341307
- GTF1: null, systematic mutation set PMID:21341307; null, systematic mutation set PMID:23021432; null, systematic mutation set PMID:24151994
- GTR1: null, systematic mutation set PMID:21341307
- GTR2: null, systematic mutation set PMID:21341307
- GTS1: overexpression, large-scale survey PMID:21341307; null, systematic mutation set PMID:24151994
- GTT1: overexpression, large-scale survey PMID:21341307
- GUP1: null, systematic mutation set PMID:24151994
- GUP2: overexpression, large-scale survey PMID:21341307
- GWT1: overexpression, large-scale survey PMID:21341307
- GYP1: null, systematic mutation set PMID:24151994
- GYP6: overexpression, large-scale survey PMID:21341307
- GYP7 (GTPase-activating protein GYP7): overexpression, large-scale survey PMID:21341307
- GYP8: overexpression, large-scale survey PMID:21341307
- HAA1: overexpression, classical genetics, "genetic tug-of-war" method to identify dosage-sensitive genes by measuring the copy number limit fo PMID:23275495
- HAC1: null, systematic mutation set PMID:21341307
- HAP4: overexpression, large-scale survey PMID:21341307; null, systematic mutation set PMID:21341307
- HAS1: overexpression, large-scale survey PMID:21341307
- HBT1: overexpression, large-scale survey PMID:21341307
- HCR1: null, systematic mutation set PMID:21341307
- HDA1: overexpression, large-scale survey PMID:21341307
- HDA2: null, systematic mutation set PMID:23021432; null, systematic mutation set PMID:24151994
- HEK2: overexpression, large-scale survey PMID:21341307
- HEL1 (E3 ubiquitin-protein ligase HEL1): overexpression, large-scale survey PMID:21341307
- HEL2: overexpression, large-scale survey PMID:21341307
- HEM1: unspecified, classical genetics, media supplemented with ergosterol or cholesterol and Tween , doubling time 180 minutes vs 90 min for wildtype PMID:323256
- HEM14: null, systematic mutation set PMID:24151994
- HEM2: unspecified, classical genetics, media supplemented with ergosterol or cholesterol and Tween , doubling time 180 minutes vs 90 min for wildtype PMID:323256
- HEM25: null, classical genetics, slight but definite growth defect PMID:27476175
- HEM3: unspecified, classical genetics, media supplemented with ergosterol or cholesterol and Tween , doubling time 180 minutes vs 90 min for wildtype PMID:323256
- HER1: overexpression, large-scale survey PMID:21341307
- HER2: null, systematic mutation set PMID:21341307; null, systematic mutation set PMID:23021432
- HES1: overexpression, large-scale survey PMID:21341307
- HFI1: null, systematic mutation set PMID:21341307; null, systematic mutation set PMID:23021432; null, systematic mutation set PMID:24151994
- HFL1: overexpression, large-scale survey PMID:21341307
- HGH1: overexpression, large-scale survey PMID:21341307; null, systematic mutation set PMID:24151994
- HHF1: overexpression, large-scale survey PMID:21341307
- HHF2: overexpression, large-scale survey PMID:21341307
- HHT1: reduction of function, classical genetics PMID:32631887
- HIF1: overexpression, large-scale survey PMID:21341307
- HIP1: unspecified, classical genetics, very slow growth in the presence of low concentration os histidine PMID:5447432
- HIR1: null, systematic mutation set PMID:21341307
- HIR3: null, systematic mutation set PMID:21341307
- HIT1: null, systematic mutation set PMID:23021432; null, systematic mutation set PMID:24151994
- HLR1 (Hlr1p): overexpression, large-scale survey PMID:21341307
- HMG1: overexpression, large-scale survey PMID:21341307
- HMI1: null, systematic mutation set PMID:21341307
- HMO1: null, classical genetics, slight decrease PMID:19806183; overexpression, large-scale survey PMID:21341307; null, systematic mutation set PMID:21341307; 1 more
- HMS1: overexpression, large-scale survey PMID:21341307
- HMS2: overexpression, large-scale survey PMID:21341307
- HNT3: null, systematic mutation set PMID:23021432
- HOC1 (alpha-1,6-mannosyltransferase): overexpression, large-scale survey PMID:21341307
- HOF1: overexpression, large-scale survey PMID:21341307; null, systematic mutation set PMID:21341307; null, systematic mutation set PMID:23021432; 1 more
- HOG1: null, systematic mutation set PMID:21341307; null, classical genetics PMID:22882253
- HOL1: overexpression, large-scale survey PMID:21341307
- HOM6: null, systematic mutation set PMID:21341307; null, systematic mutation set PMID:24151994
- HOP2: null, systematic mutation set PMID:23021432
- HPC2: overexpression, large-scale survey PMID:21341307; null, systematic mutation set PMID:24151994
- HPF1: overexpression, large-scale survey PMID:21341307
- HPM1: null, systematic mutation set PMID:21341307; null, systematic mutation set PMID:24151994
- HPR1: null, systematic mutation set PMID:21341307; null, systematic mutation set PMID:24151994
- HRD1: overexpression, large-scale survey PMID:21341307
- HRP1: reduction of function, classical genetics PMID:18343812
- HRR25: null, classical genetics PMID:1887218; overexpression, large-scale survey PMID:21341307
- HSC82: reduction of function, classical genetics PMID:37120429
- HSF1: overexpression, classical genetics, "genetic tug-of-war" method to identify dosage-sensitive genes by measuring the copy number limit fo PMID:23275495
- HSL7: null, systematic mutation set PMID:23021432
- HSP104: overexpression, classical genetics PMID:22835029
- HSP12: overexpression, large-scale survey PMID:21341307; null, classical genetics PMID:22835029
- HSP150: overexpression, large-scale survey PMID:21341307; overexpression, classical genetics, "genetic tug-of-war" method to identify dosage-sensitive genes by measuring the copy number limit fo PMID:23275495
- HSP30: overexpression, large-scale survey PMID:21341307
- HSP60: conditional, classical genetics, permissive temperature (23°C) PMID:1978929
- HSP82: null, classical genetics PMID:27068472; reduction of function, classical genetics PMID:27068472; reduction of function, classical genetics PMID:37120429
- HST2: overexpression, large-scale survey PMID:21341307
- HSV2: overexpression, large-scale survey PMID:21341307
- HSX1: null, systematic mutation set, SCD (0.67% Bacto-yeast nitrogen base w/o amino acids 2% gluc PMID:24453985; null, systematic mutation set, YPD PMID:24453985; null, systematic mutation set, low glucose (YP supplemented with 0.025% glucose) PMID:24453985
- HTB1: unspecified, classical genetics PMID:7026046
- HTB2: null, systematic mutation set PMID:23021432; null, systematic mutation set PMID:24151994
- HTL1: null, systematic mutation set PMID:23021432; null, systematic mutation set PMID:24151994
- HTZ1: null, systematic mutation set PMID:21341307; null, homozygous diploid PMID:22589700; null, systematic mutation set PMID:24151994
- HUR1: null, systematic mutation set PMID:21341307
- HXK2: null, systematic mutation set PMID:24151994; null, classical genetics PMID:33022992; null, classical genetics, longer lag time after supplementation of the media with ammonium sulfate from proline PMID:36598488
- HXT1: overexpression, large-scale survey PMID:21341307
- HXT14: overexpression, large-scale survey PMID:21341307
- HXT17: overexpression, large-scale survey PMID:21341307
- HXT8: overexpression, large-scale survey PMID:21341307
- HYP2: null, classical genetics PMID:1903841
- IBA57: overexpression, large-scale survey PMID:21341307; null, systematic mutation set PMID:21341307; null, systematic mutation set PMID:23021432; 1 more
- ICE2: overexpression, large-scale survey PMID:21341307; null, systematic mutation set PMID:24151994
- ICL1: null, systematic mutation set PMID:21341307
- ICY1: overexpression, large-scale survey PMID:21341307
- IDH1: null, systematic mutation set PMID:21341307
- IDH2 (isocitrate dehydrogenase (NAD(+)) IDH2): reduction of function, classical genetics, fermentable carbon source (2% glucose) PMID:11714283; null, systematic mutation set PMID:21341307
- IDS2: overexpression, large-scale survey PMID:21341307
- IES2: overexpression, large-scale survey PMID:21341307; null, systematic mutation set PMID:21341307; null, systematic mutation set PMID:24151994
- IES3: null, systematic mutation set PMID:23021432
- IES4: overexpression, large-scale survey PMID:21341307
- IES5: null, systematic mutation set PMID:24151994
- IES6: null, systematic mutation set PMID:21341307; null, systematic mutation set PMID:23021432; null, classical genetics, slow growth PMID:23207916; 1 more
- IFA38: null, classical genetics PMID:23263984
- IFH1: reduction of function, classical genetics, 2-fold decrease in growth rate PMID:7785326; overexpression, large-scale survey PMID:21341307
- IFM1: null, systematic mutation set PMID:23021432; null, systematic mutation set PMID:24151994
- IKI1 (Elongator subunit IKI1): overexpression, large-scale survey PMID:21341307
- IKI3: null, systematic mutation set PMID:21341307; null, systematic mutation set PMID:24151994; null, homozygous diploid PMID:32893724
- ILM1: overexpression, large-scale survey PMID:21341307; null, systematic mutation set PMID:24151994; null, classical genetics, slow growth relative to wt; takes longer to produce large colonies on plates PMID:42540202
- ILS1: overexpression, large-scale survey PMID:21341307
- ILT1: overexpression, large-scale survey PMID:21341307
- ILV1: null, systematic mutation set PMID:23021432
- IMG1: null, systematic mutation set PMID:23021432
- IMH1 (Imh1p): overexpression, large-scale survey PMID:21341307; null, systematic mutation set PMID:21341307
- IML2: overexpression, large-scale survey PMID:21341307
- IMP1: null, systematic mutation set PMID:21341307; null, systematic mutation set PMID:23021432; null, systematic mutation set PMID:24151994
- IMP2: null, systematic mutation set PMID:21341307; null, systematic mutation set PMID:24151994
- INA1 (Ina1p): overexpression, large-scale survey PMID:21341307
- INA17: overexpression, large-scale survey PMID:21341307; null, systematic mutation set PMID:24151994
- INN1: overexpression, large-scale survey PMID:21341307
- INO1: reduction of function, classical genetics, inositol free medium PMID:7038391; overexpression, large-scale survey PMID:21341307
- INO2: overexpression, large-scale survey PMID:21341307
- INO80: null, classical genetics PMID:23207916
- INP54 (phosphoinositide 5-phosphatase INP54): overexpression, large-scale survey PMID:21341307
- IOC3: overexpression, large-scale survey PMID:21341307
- IOC4: overexpression, large-scale survey PMID:21341307
- IPK1: null, systematic mutation set PMID:21341307
- IPT1: overexpression, large-scale survey PMID:21341307
- IQG1: overexpression, large-scale survey PMID:21341307
- IRA2: null, systematic mutation set PMID:24151994
- IRC13: null, systematic mutation set PMID:21341307
- IRC14: null, systematic mutation set PMID:21341307
- IRC19: null, systematic mutation set PMID:21341307; null, systematic mutation set PMID:23021432
- IRC8: overexpression, large-scale survey PMID:21341307
- IRE1: null, systematic mutation set PMID:21341307; null, systematic mutation set PMID:24151994
- IRR1: overexpression, large-scale survey PMID:21341307
- ISA1: null, systematic mutation set PMID:23021432; null, systematic mutation set PMID:24151994
- ISA2: null, systematic mutation set PMID:23021432; null, systematic mutation set PMID:24151994
- ISC1: null, classical genetics PMID:29032057
- ISF1: null, systematic mutation set PMID:23021432
- ISM1: null, systematic mutation set PMID:23021432
- ISN1: null, systematic mutation set PMID:21341307
- IST2: overexpression, large-scale survey PMID:21341307
- IST3: null, classical genetics, null grows 1.3-fold slower than wild type PMID:11287609; null, systematic mutation set PMID:21341307; null, systematic mutation set PMID:24151994
- ITC1: overexpression, large-scale survey PMID:21341307
- ITR1: null, systematic mutation set PMID:24151994
- IWR1: overexpression, large-scale survey PMID:21341307; null, systematic mutation set PMID:21341307; null, systematic mutation set PMID:24151994
- IZH1: overexpression, large-scale survey PMID:21341307
- IZH4: overexpression, large-scale survey PMID:21341307
- JEN1: overexpression, large-scale survey PMID:21341307
- JIP3: null, systematic mutation set PMID:23021432
- JIP5: overexpression, large-scale survey PMID:21341307
- JJJ1: null, systematic mutation set PMID:21341307; null, systematic mutation set PMID:24151994
- KAE1: null, classical genetics PMID:23620299; reduction of function, classical genetics, severe growth defect PMID:36416748; reduction of function, classical genetics, moderate growth defect PMID:36416748; 2 more
- KAP114: overexpression, large-scale survey PMID:21341307
- KAP120: overexpression, classical genetics, "genetic tug-of-war" method to identify dosage-sensitive genes by measuring the copy number limit fo PMID:23275495
- KAP122: overexpression, large-scale survey PMID:21341307; null, systematic mutation set PMID:21341307; overexpression, classical genetics, "genetic tug-of-war" method to identify dosage-sensitive genes by measuring the copy number limit fo PMID:23275495
- KAP123: overexpression, large-scale survey PMID:21341307; null, systematic mutation set PMID:21341307; null, systematic mutation set PMID:23021432; 1 more
- KAP95: overexpression, large-scale survey PMID:21341307; overexpression, classical genetics, "genetic tug-of-war" method to identify dosage-sensitive genes by measuring the copy number limit fo PMID:23275495
- KAR2: overexpression, large-scale survey PMID:21341307; overexpression, classical genetics, "genetic tug-of-war" method to identify dosage-sensitive genes by measuring the copy number limit fo PMID:23275495
- KAR3: null, systematic mutation set PMID:21341307; null, systematic mutation set PMID:24151994
- KAR5: overexpression, large-scale survey PMID:21341307
- KAR9: overexpression, large-scale survey PMID:21341307
- KCC4: overexpression, large-scale survey PMID:21341307
- KCH1: overexpression, large-scale survey PMID:21341307
- KCS1: overexpression, large-scale survey PMID:21341307; null, systematic mutation set PMID:21341307; null, systematic mutation set PMID:23021432; 2 more
- KEG1: overexpression, large-scale survey PMID:21341307
- KEI1: overexpression, large-scale survey PMID:21341307
- KEL1: overexpression, large-scale survey PMID:21341307
- KEL2: null, systematic mutation set PMID:21341307
- KES1: overexpression, classical genetics, "genetic tug-of-war" method to identify dosage-sensitive genes by measuring the copy number limit fo PMID:23275495
- KEX2 (kexin KEX2): overexpression, large-scale survey PMID:21341307; null, systematic mutation set PMID:24151994
- KGD1: overexpression, large-scale survey PMID:21341307
- KIC1: overexpression, large-scale survey PMID:21341307
- KIN1: overexpression, large-scale survey PMID:21341307
- KIN2: overexpression, large-scale survey PMID:21341307
- KIN3: overexpression, large-scale survey PMID:21341307; null, systematic mutation set PMID:24151994
- KIN4: overexpression, large-scale survey PMID:21341307
- KIN82: overexpression, large-scale survey PMID:21341307
- KIP1: overexpression, large-scale survey PMID:21341307
- KIP2: overexpression, large-scale survey PMID:21341307
- KIP3: overexpression, large-scale survey PMID:21341307; overexpression, classical genetics, "genetic tug-of-war" method to identify dosage-sensitive genes by measuring the copy number limit fo PMID:23275495
- KNH1: overexpression, large-scale survey PMID:21341307; null, systematic mutation set PMID:23021432
- KRE1: overexpression, large-scale survey PMID:21341307; null, systematic mutation set PMID:21341307
- KRE2: overexpression, large-scale survey PMID:21341307
- KRE28: null, systematic mutation set PMID:21341307; null, systematic mutation set PMID:24151994
- KRE5: overexpression, large-scale survey PMID:21341307
- KRE6: overexpression, large-scale survey PMID:21341307; null, systematic mutation set PMID:21341307; null, systematic mutation set PMID:23021432
- KRI1: overexpression, large-scale survey PMID:21341307
- KRR1: overexpression, large-scale survey PMID:21341307
- KRS1: overexpression, large-scale survey PMID:21341307
- KTI11: null, classical genetics PMID:16510898
- KTI12 (Kti12p): null, systematic mutation set PMID:21341307; null, systematic mutation set PMID:24151994; null, homozygous diploid PMID:32893724
- KTR2: overexpression, large-scale survey PMID:21341307
- KTR3: overexpression, large-scale survey PMID:21341307
- KTR4: overexpression, large-scale survey PMID:21341307
- KTR5: overexpression, large-scale survey PMID:21341307
- KTR6: overexpression, large-scale survey PMID:21341307
- KTR7: overexpression, large-scale survey PMID:21341307
- LAA1: null, systematic mutation set PMID:24151994
- LAF1: overexpression, large-scale survey PMID:21341307
- LAG1: overexpression, large-scale survey PMID:21341307
- LAM1: null, systematic mutation set PMID:24151994
- LAM4: overexpression, large-scale survey PMID:21341307
- LAM5: overexpression, large-scale survey PMID:21341307
- LAP2: null, systematic mutation set PMID:21341307
- LAS1: repressible, classical genetics, LAS1 under control of tetracycline-regulated promoter PMID:23175604
- LAS17: null, classical genetics, permissive temperature (23°C), large-budded cells with divided nuclei (24%), some cell clumping, and small fraction (5%) amorphous  PMID:9024694; overexpression, large-scale survey PMID:21341307
- LAS21: null, systematic mutation set PMID:24151994
- LCB5: null, systematic mutation set PMID:21341307; null, systematic mutation set PMID:23021432
- LCL2 (Lcl2p): overexpression, large-scale survey PMID:21341307
- LCP5: overexpression, large-scale survey PMID:21341307
- LDB16: null, systematic mutation set PMID:23021432
- LDB19: null, systematic mutation set PMID:21341307
- LDB7: null, systematic mutation set PMID:21341307; null, systematic mutation set PMID:23021432
- LDH1: overexpression, large-scale survey PMID:21341307
- LDM1 (myosin adaptor LDM1): overexpression, large-scale survey PMID:21341307
- LDS2: overexpression, large-scale survey PMID:21341307
- LEA1: null, classical genetics PMID:9799242; null, systematic mutation set PMID:21341307
- LEC1: overexpression, large-scale survey PMID:21341307
- LEE1: overexpression, large-scale survey PMID:21341307
- LEO1: overexpression, large-scale survey PMID:21341307; null, systematic mutation set PMID:24151994
- LEU3: reduction of function, classical genetics, synthetic medium lacking leucine PMID:9235937; null, classical genetics, synthetic medium lacking leucine PMID:2195025
- LFT1: overexpression, large-scale survey PMID:21341307
- LGE1: null, systematic mutation set PMID:21341307; null, systematic mutation set PMID:24151994
- LHP1: overexpression, large-scale survey PMID:21341307
- LHS1: overexpression, large-scale survey PMID:21341307
- LIF1: overexpression, large-scale survey PMID:21341307
- LIH1: overexpression, large-scale survey PMID:21341307
- LIN1 (U5 snRNP complex subunit LIN1): overexpression, large-scale survey PMID:21341307
- LIP1: overexpression, large-scale survey PMID:21341307
- LNP1: overexpression, large-scale survey PMID:21341307
- LOA1: null, systematic mutation set PMID:21341307; null, systematic mutation set PMID:23021432
- LOC1: null, classical genetics PMID:18423200; null, systematic mutation set PMID:21341307; null, systematic mutation set PMID:23021432; 1 more
- LOH1: overexpression, large-scale survey PMID:21341307
- LPP1: overexpression, large-scale survey PMID:21341307
- LRE1: overexpression, large-scale survey PMID:21341307
- LRG1: overexpression, large-scale survey PMID:21341307
- LRO1: overexpression, large-scale survey PMID:21341307
- LRP1: null, systematic mutation set PMID:21341307
- LSB3: overexpression, large-scale survey PMID:21341307
- LSM1: null, systematic mutation set PMID:21341307; null, systematic mutation set PMID:24151994
- LSM12: null, systematic mutation set PMID:21341307
- LSM6: null, classical genetics, permissive temperature (30°C) PMID:19806183; null, systematic mutation set PMID:24151994
- LSM7: null, classical genetics, permissive temperature (30°C) PMID:19806183; null, systematic mutation set PMID:24151994
- LST4: null, systematic mutation set PMID:21341307
- LST7: null, systematic mutation set PMID:23021432
- LTE1: overexpression, classical genetics PMID:22835029; null, classical genetics PMID:26090959
- LTV1: null, classical genetics, permissive temperature (30°C) PMID:15611164; overexpression, large-scale survey PMID:21341307; null, systematic mutation set PMID:21341307; 3 more
- LYP1: overexpression, large-scale survey PMID:21341307
- LYS14: overexpression, large-scale survey PMID:21341307
- LYS20: null, systematic mutation set PMID:24151994
- LYS9: null, systematic mutation set PMID:21341307
- MAD2: null, systematic mutation set PMID:24151994
- MAD3: overexpression, large-scale survey PMID:21341307
- MAF1: overexpression, large-scale survey PMID:21341307; null, systematic mutation set PMID:21341307
- MAG2: overexpression, large-scale survey PMID:21341307
- MAK10: null, systematic mutation set PMID:21341307
- MAK21: overexpression, large-scale survey PMID:21341307
- MAK5: overexpression, large-scale survey PMID:21341307
- MAL11: overexpression, large-scale survey PMID:21341307
- MAM3: overexpression, large-scale survey PMID:21341307
- MAP1: null, classical genetics, doubling time increased to ~8 hours in the null mutant PMID:1569059; null, systematic mutation set PMID:23021432; null, systematic mutation set PMID:24151994
- MAP2: null, classical genetics, slower growth rate than wt, but faster than that of a map1 null mutant; map1 map2 double null mutant PMID:8618900
- MBP1: overexpression, large-scale survey PMID:21341307
- MCD1: overexpression, large-scale survey PMID:21341307
- MCD4: null, classical genetics, extremely slow growth PMID:16233801
- MCH1: overexpression, large-scale survey PMID:21341307
- MCH2: overexpression, large-scale survey PMID:21341307
- MCH5: overexpression, large-scale survey PMID:21341307; null, systematic mutation set PMID:24151994
- MCK1: null, systematic mutation set PMID:21341307; null, systematic mutation set PMID:24151994
- MCM1: conditional, classical genetics, semi-permissive temperature (30°C) PMID:1961765; overexpression, large-scale survey PMID:21341307; overexpression, classical genetics, "genetic tug-of-war" method to identify dosage-sensitive genes by measuring the copy number limit fo PMID:23275495
- MCM10: overexpression, large-scale survey PMID:21341307; null, heterozygous diploid, increased doubling time PMID:38844751
- MCM3: overexpression, large-scale survey PMID:21341307
- MCM6: overexpression, large-scale survey PMID:21341307
- MCR1: overexpression, large-scale survey PMID:21341307
- MDG1: overexpression, large-scale survey PMID:21341307
- MDH2: overexpression, large-scale survey PMID:21341307
- MDJ1: overexpression, large-scale survey PMID:21341307; null, systematic mutation set PMID:21341307; null, systematic mutation set PMID:24151994
- MDM10: overexpression, classical genetics PMID:20111053; null, systematic mutation set PMID:24151994
- MDM12 (ERMES complex subunit MDM12): null, systematic mutation set PMID:21341307
- MDM20: null, systematic mutation set PMID:23021432; null, systematic mutation set PMID:24151994
- MDM31: null, systematic mutation set PMID:21341307; null, systematic mutation set PMID:24151994
- MDM32: overexpression, large-scale survey PMID:21341307
- MDM34: null, systematic mutation set PMID:24151994
- MDM38: null, systematic mutation set PMID:21341307; null, systematic mutation set PMID:24151994
- MDR1: overexpression, large-scale survey PMID:21341307
- MDS3: overexpression, large-scale survey PMID:21341307
- MEC3 (Mec3p): null, systematic mutation set PMID:23021432; null, systematic mutation set PMID:24151994
- MED1: overexpression, large-scale survey PMID:21341307
- MED2: null, systematic mutation set PMID:21341307
- MEF1: null, systematic mutation set PMID:21341307; null, systematic mutation set PMID:23021432; null, systematic mutation set PMID:24151994
- MEF2: null, systematic mutation set PMID:23021432
- MEH1: null, systematic mutation set PMID:21341307; null, systematic mutation set PMID:24151994
- MEI4: null, systematic mutation set PMID:21341307
- MEO1: overexpression, large-scale survey PMID:21341307
- MEP1: overexpression, large-scale survey PMID:21341307
- MEP2: overexpression, large-scale survey PMID:21341307

Phenotype: vegetative growth: decreased rate
Growth under standard culture conditions (liquid or solid media).
Child terms with annotated genes: vegetative growth: decreased rate (ethanol) (2); vegetative growth: decreased rate (furfural) (1); vegetative growth: decreased rate (acetic acid | furfural | phenol) (4); vegetative growth: decreased rate (zinc sulfate) (1); vegetative growth: decreased rate (manganese(2+)) (1); vegetative growth: decreased rate (hydrogen peroxide) (1); vegetative growth: decreased rate (arginine) (1); vegetative growth: decreased rate (galactose) (81); vegetative growth: decreased rate (sodium chloride) (8); vegetative growth: decreased rate (1,4-dithiothreitol) (40); vegetative growth: decreased rate (dTMP) (1); vegetative growth: decreased rate (5-methyltryptophan) (1)
